Regulator: CBFA2T3 (CBFA2/RUNX1 partner transcriptional co-repressor 3)
Organism: Homo sapiens
Source: RegNetwork

Targets (9):
- CBFA2T2 (CBFA2/RUNX1 partner transcriptional co-repressor 2)
- CBFA2T3 (CBFA2/RUNX1 partner transcriptional co-repressor 3)
- HDAC1 (histone deacetylase 1)
- HDAC3 (histone deacetylase 3)
- PRKAR2A (protein kinase cAMP-dependent type II regulatory subunit alpha)
- RUNX1 (RUNX family transcription factor 1)
- RUNX1T1 (RUNX1 partner transcriptional co-repressor 1)
- TCF12 (transcription factor 12)
- ZNF652 (zinc finger protein 652)
